# chrX 118121374 118130739

Organism: Rattus norvegicus
Source: miEAA, miRBase Cluster precursor

microRNAs (3):
rno-mir-1912, rno-mir-3552, rno-mir-764
